# ETS2 (ETS proto-oncogene 2, transcription factor)

Organism: Homo sapiens
Source: ChEA3 tissue library, hematopoietic
Content: genes co-expressed with the factor in samples of this tissue

Co-expressed genes (300):
GNA15, MBOAT7, VIM, H1-10, ARHGAP4, CHPF2, RALGDS, TPT1, TBC1D9B, FBRS, MCL1, HNRNPL, LENG8, KLF13, CIC, PPAN-P2RY11, SPNS2, SF1, RIN3, KCNAB2, INPPL1, ANAPC2, MYO15B, ELF4, TNRC18,
KLF6, KDM5C, PIM3, PER1, PPP6R1, ACTR1B, ARHGEF2, MAP7D1, RPL26, HNRNPUL1, ERF, FOSL2, GRIK5, MACROH2A1, CSRNP1, ATXN7L3, SPN, MAN2C1, MTA1, IER2, DLG4, SUN2, NOTCH1, DCAF15, RP11-488L18.4,
ZNF768, PLEKHM2, AHNAK, DOCK2, ATF3, ADGRE5, JUNB, RASAL3, PKD1P1, NCOR2, SRRM2, CPXM1, RAI1, ATG16L2, PTGER4, PLXND1, RPS24, CCDC188, CICP14, CLCN7, IGHD3-10, MAFK, MAPK8IP3, AKT1, MYO1G,
PBX2, PPP1R15A, NRROS, ITPRID2, ZC3H12A, NOP53, CLIP2, PLCB2, ACIN1, LRCH4, AHR, ANXA1, SYNGAP1, ESYT2, RP11-958N24.1, TMEM259, CSNK1G2, APH1A, PLXNB2, JUN, PIEZO1, HDAC10, ZMIZ1, MSN, MSI2,
IGHD2-8, IFFO2, PKN1, PARP10, XBP1, GRK2, TNFAIP3, LIMD2, ARHGEF1, EIF4H, PREX1, RHPN1, TGOLN2, NKX2-3, RP11-1212A22.1, RPL23AP42, U2AF2, CHD3, FBRSL1, GNB1, EEF2, RALY, SMIM17, FLNA, JUND,
TGFB1, ARHGDIA, TMEM164, FBXL19, DDX17, DDX39B, RPL22, PPP3R1, ZYX, UNC13D, SH3BP1, NOP9, SNRNP70, ACADVL, BRD2, ATXN2L, SLC6A6, RAB35, RAB5C, ZNF316, GNAI2, CCNL1, TMEM123, FMNL1, P2RY4,
MYH9, RNF220, BAHCC1, MEF2D, FURIN, HNRNPK, RUNX1, PTTG1IP, MYO9B, MLLT6, RPL10A, PBXIP1, PWWP2B, MGAT4B, ZNF219, TAGLN2, ARRB1, ACAP3, HOXB3, EWSR1, CLASRP, ZNF598, ZDHHC8, CHMP4B, CPSF7,
PTP4A1, DLST, LTB4R2, WASH5P, KMT2D, FAAH, SFPQ, CDKN1B, SLC38A10, PURB, EFHD2, CTC-281F24.5, PRRC2A, RPS8, RP3-431A14.4, KLF16, GRAMD4, NBEAL2, LSM14B, H3-3B, TSC22D4, PRR12, NPEPL1, ILF3, MAZ,
RPS4X, NEURL4, COL4A5, ZNF865, RASGRP2, SERTAD2, NUMA1, RPL11, ATP2A2, SPI1, NCKAP1L, USF2, CARD9, RNF166, REXO1, MYO18A, TRA2B, SUGP2, TELO2, SSBP4, RELA, CHST11, PPP1R9B, PPP1R18, TSC22D3,
USP20, MTA2, GAL3ST2, FLII, LAMP1, GAS7, SSH3, MAPKAPK2, POLR2A, CIRBP, PACSIN2, SMARCD1, HOXA9, SUPT6H, ACTN4, BLTP2, EIF4A1, HHEX, UBQLN1, AC093162.5, PPM1F, SBNO2, ATN1, KLF2, ARHGAP45,
RPL37, RPS2P5, SF3A2, ZNF185, PI4KA, IRF2BP2, TLE5, STAT6, MYADM, GMIP, DDX3X, AKAP17A, IGHD2-2, PTBP1, ARL8A, MARK2, TNIP1, DGKZ, CSNK1D, MAFG, PLEKHO1, ITM2B, RELT, DNM2, OS9,
SART1, ZNF512B, NFKBIA, ZFP36, ATXN1L, DUSP1, PRMT2IP, SENP3, VSIR, FOSB, PIK3R1, NUFIP2, GRIFIN, RPL28, EIF4G2, UBALD1, PNPLA2, MIDN, DMXL2, HLX, PPP1R12C, RNF130, RPL12, MAML1, STAC3
